Gene set: GOBP_RESPONSE_TO_IONIZING_RADIATION
Species: Homo sapiens
Database: MSigDB 2026.2.Hs, GO biological process
Description: response to ionizing radiation
Exact source: GO:0010212

Members (114):
ABCG5 ABRAXAS1 AEN ALAD ATM ATR BABAM1 BABAM2 BARD1 BLM BRAT1 BRCA1 BRCA2 BRCC3 CASP3 CBL CCL7 CCND1 CDKN1A CLK2 CLOCK CNOT12 COP1 CRYAB CXCL10
CYBA DCUN1D3 DNMT3A ECT2 EEF1D EGR1 ELK1 EYA1 EYA3 FANCD2 FIGNL1 GADD45A GATA3 GRB2 H2AX HRAS HSF1 HUS1 IFI16 IKBIP INIP INO80 INTS3 INTS7 KARS1
KAT5 KDM1A KDM4D LCN2 LIG4 LZIC MAP3K20 MAPK14 MDM2 MEN1 MIR21 MRNIP MSH2 MTA1 NABP1 NABP2 NET1 NHEJ1 NIPBL NUCKS1 PARP1 PARTICL PAXIP1 POLB PRAP1
PRKAA1 PTPRC RAD1 RAD51 RAD51AP1 RAD9A RAD9B RFWD3 RHNO1 RHOB RNF168 RNF8 RPL26 SFRP1 SFRP2 SIRT1 SMAD3 SMPD1 SPIDR STK11 SWI5 TANK TGFB1 TICRR TMEM109
TNF TOP1 TOPBP1 TP53 TSPYL5 UIMC1 USP28 VCAM1 WRN XRCC4 XRCC5 XRCC6 XRRA1 YAP1
